Organism: Homo sapiens
Source: miEAA, miRTarBase mature

microRNAs (11):
- hsa-let-7b-5p
- hsa-miR-34a-5p
- hsa-miR-3925-3p
- hsa-miR-4645-5p
- hsa-miR-4673
- hsa-miR-515-5p
- hsa-miR-519e-5p
- hsa-miR-6740-3p
- hsa-miR-6837-3p
- hsa-miR-766-3p
- hsa-miR-942-5p

microRNA set: PRKD1
